Kinase: CAMKK1 (calcium/calmodulin dependent protein kinase kinase 1)
Species: Homo sapiens
Database: PTMsigDB
Category: kinase substrate sites from in vitro kinase-to-phosphosite screens

Substrates and sites (24):
- TPD52L2 (TPD52 like 2): T146
- SHTN1 (shootin 1): S502
- PABPC1 (poly(A) binding protein cytoplasmic 1): T379
- PA2G4 (proliferation-associated 2G4): T386
- HSPA8 (heat shock protein family A (Hsp70) member 8): S544
- CEP170 (centrosomal protein 170): S552
- COLGALT1 (collagen beta(1-O)galactosyltransferase 1): S616
- TKT (transketolase): S439
- HSPD1 (heat shock protein family D (Hsp60) member 1): T105
- DNM1L (dynamin 1L): S44
- NUCB1 (nucleobindin 1): T148
- PLIN3 (perilipin 3): S167
- PPA1 (inorganic pyrophosphatase 1): T245; T246
- BAG2 (BAG cochaperone 2): S31
- PPFIA1 (PPFI scaffold protein A1): T572
- CIAPIN1 (cytokine induced apoptosis inhibitor 1): S292
- ALDOA (aldolase, fructose-bisphosphate A): T65
- TPM4 (tropomyosin 4): T241
- EIF2S1 (eukaryotic translation initiation factor 2 subunit alpha): T281
- CAMKK1 (calcium/calmodulin dependent protein kinase kinase 1): S492; S82; S117; T93
- SNRPC (small nuclear ribonucleoprotein polypeptide C): T14
- SLK (STE20 like kinase): S1204
- LYSMD2 (LysM domain containing 2): T119
- NUCLEOLIN (nucleolin multifunctional protein): T464
